Organism: Arabidopsis thaliana
Source: miEAA, GO Annotations indirect mature

microRNAs (1):
ath-miR172b-3p

microRNA set: sugar transmembrane transporter activity (GO:0051119)
